Organism: Homo sapiens
Source: Harmonizome dataset CCLE Cell Line Gene CNV Profiles
Set type: cell line
Association: gene-cell line associations by copy number variation of gene across cell lines
Measurement: copy number variation by microarray

High copy number (697):
PTPRT ADGRE1 MIR4752 LILRA3 GAS6-DT GAS6 SYTL5 CHAMP1 NDFIP2-AS1 RNU6-69P SLITRK6 RBM26-AS1 SLITRK1 SWINGN LINC00552 GRK1 TMEM255B GAS6-AS1 ATP4B GPR85 SMIM30 NDFIP2 LINC00333 LINC00351 CDC16
UPF3A SRI STEAP4 LAMP1 GRTP1 CUL4A DCUN1D2 RAP2A ADPRHL1 MBNL2 RBM26 SPRY2 PCCA-AS1 TMTC4 FOXD4L3 ZNG1E TMEM168 ZNF277 LSMEM1 IFRD1 SLC9D1 TFDP1 DOCK4 GGACT TUBGCP3
MCF2L-AS1 PROZ F10 F7 SPACA7 SOX1 ATP11AUN RNF113B MIR3170 RASA3 ZIC2 ZIC5 SAMTOR PCCA GPR183 GPR18 MIR2681 MIR4705 ITGBL1 PCID2 METTL21C TPP2 ABHD13 ARGLU1-DT ARGLU1
EFNB2 OXGR1 LINC00359 TEX29 LINC00433 STK24 LINC00443 NALCN-AS1 IPO5 LINC00460 SLC15A1 GPR180 ING1 DAOA-AS1 DAOA MIR4306 FKSG29 MIR623 UBAC2-AS1 UBAC2 EXOSC8 ALG5 CSNK1A1L SUPT20H METTL21EP
ERCC5 BIVM-ERCC5 SERPINB3 FGF14-IT1 FGF14-AS2 LIG4 BIVM LRTM3 TEX30 POGLUT2 LINC00353 LINC00343 RFXAP CCNA1 SERTM1 ARHGEF7 SMAD9 N4BP2L1 ZAR1L MICOS10P1 N4BP2L2-IT2 N4BP2L2 MAB21L1 SLC10A2 LINC00457
TPTE2P1 SOHLH2 SPART-AS1 SPART DCLK1 CLYBL ANKRD10 PRECSIT ADAM22 CLDN10-AS1 BRCA2 DCT TGDS RNU6-53P SOX21 MIR548AS AMER2 PABPC3 GPC6-AS2 HS6ST3 SLITRK5 MIR4500 MIR4500HG UGGT2 CPAP
NAXD RFC3 CARS2 PDS5B NBEA RAB20 DZIP1 DOCK9 CLDN10 ABCC4 TNFSF13B COL4A2-AS1 NUDT15 SUCLA2 ITM2B RB1-DT SHISA2 RNF6 CDK8 COL4A2 ATP12A ARHGAP11A MICU2 ZDHHC20 MRPL57
SAP18 SKA3 C1QTNF9 RNU6-67P LINC00424 MIPEPP3 FGF9 GPR12 RNF17 WASF3 SIAH3 CBY2 ERICH6B BASP1P1 LINC00563 LCP1 RUBCNL RNU6-66P CPB2 CPB2-AS1 TPT1 KCTD4 SNORA31 SLC25A30 LINC00330
MYO16-AS1 COG3 TPT1-AS1 KL STARD13-AS LINC00423 RNU6-76P ZC3H13 SLC46A3 IRS2 SGCG SACS FARP1 DNAJC3 GTF2F2 HTR2A SUGT1P3 LINC00327 WBP4 LINC00559 ESD TPTE2P6 MTUS2-AS1 EBPL SLC7A1
KPNA3 MED4 MED4-AS1 ARL11 GPC5-AS1 RCBTB1 MTMR6 NUP58 MTRF1 MIR5006 OR7E37P NAA16 RGCC VWA8-AS1 KBTBD7 VWA8 AKAP11 TNFSF11 KBTBD6 LATS2 XPO4 SPATA13-AS1 MIR2276 SPATA13 LINC00462
RCBTB2 GTF3A MTIF3 COL4A1 HOMER2 RASL11A SNORA27 RPL21 SNORD102 MIR4499 LHFPL6 MIR4305 COG6 ASB4 PON3 PON1 PON2 PDK4 MYO16 FAM216B LACC1 CCDC122 CYSLTR2 NALF1 NRAD1
SMIM2-IT1 GPALPP1 TSC22D1-AS1 NUFIP1 EEF1AKMT1 SETDB2 CAB39L NALCN MLNR CDADC1 PHF11 MEDAG TEX26-AS1 LINC00398 POMP SPACA5B SPACA5 GSX1 POLR1D LNX2 DYNC1I1 MOXD2P MTRNR2L6 ELF1 PCOTH
C1QTNF9B MIPEP CCDC169-SOHLH2 CCDC169 GJB6 MIR320D1 MIR621 MRPS31 SLC25A15 LOC93432 SERP2 TSC22D1 FNDC3A LINC00548 LINC00332 UBL3 CTAGE10P TM9SF2 LINC00426 TNFRSF19 MIR622 USP12 DGKH ENOX1 LPAR6
CCDC70 TMEM272 DHRS12 WDFY2 MIR4703 ST13P4 LINC00366 RNU6-64P TPTE2P3 MIR591 IL17D IFT88 HSPH1 TPTE2P5 RNU6-52P TUBA3C PAN3-AS1 PAN3 URAD FLT1 LINC00442 TRPC4 POSTN MIR5007 CRYL1
GJA3 GJB2 NHLRC3 SPRYD7 MTUS2 LINC00547 PARP4 FGF14 LINC00571 UFM1 MIR3613 KCNRG TRIM13 LINC00544 LINC00297 KATNAL1 HMGB1 USPL1 DLEU1 MIR1297 MIR16-1 MIR15A LINC00421 ANKRD26P3 LINC00558
SUGT1 CNMD OLFM4 VPS36 CKAP2 DLEU7 DLEU7-AS1 RNASEH2B-AS1 THSD1 RORA RNU6-78P PPP1R9A RXFP2 PSPC1 CDX2 PDX1 SLC25A13 PROSER1 STARD13 FREM2 STOML3 MPHOSPH8 MIR759 PCDH8 FAM124A
FOXO1 LINC00598 LINC00410 ALOX5AP ALG11 UTP14C ATP8A2 ATP5F1EP2 FLT3 HNRNPA1L2 SERPINE3 MIR5693 EPSTI1 ZMYM2 ANKRD20A9P ATP7B MRPS31P5 DLEU2 RNASEH2B PRSS58 INTS6 RNU6-71P GUCY1B2 RB1 TEX26
MCF2L TPTE2 LINC00550 NEK3 NEK5 ATXN8OS LINC00379 MIR17 MIR19B1 MIR92A1 MIR20A MIR18A MIR19A MIR17HG LINC00348 GPC5 FRY ZMYM5 PRR20C PRR20E PRR20D PRR20A PRR20B MIR3665 SCEL
ACOD1 BTF3P11 LINC00331 LINC00446 B3GLCT SLAIN1 TM4SF5 EDNRB FBXL3 CLN5 MYCBP2-AS1 POU4F1 MGAM KCTD12 OBI1 MYCBP2 KLHL1 UCHL3 CTAGE11P LINC00381 LINC00347 LMO7DN NTAN1 PCDH17 PCDH9-AS2
PCDH9-AS3 PCDH20 CACTIN FZR1 TBXA2R CACTIN-AS1 DOHH GIPC3 TEKTIP1 HMG20B MFSD12 PIP5K1C TJP3 ZFR2 MATK APBA3 RAX2 MRPL54 DIAPH3-AS1 DIAPH3-AS2 LMO7 DIAPH3 SMIM24 RRN3 FLJ25758
TDRD3 MIR3169 ADGRE4P MIR490 KIAA1549 ZC3HAV1L AGK TBC1D4 GNA15 S1PR4 GNA11 CHRM2 OBI1-AS1 ZC3HAV1 LOC349160 MIR637 DAPK3 EEF2 SNORD37 NMRK2 ATCAY MZT1 AHCYL2 TLE6 ZNF556
SGTA ZNF554 THOP1 DIRAS1 SLC39A3 ZNF555 TLE5 ZNF57 ZNF77 TLE2 MIR3180-4 DIS3 BORA MIR4468 DACH1 PRSS37 OR9A4 LRCH1 TAS2R38 CLEC5A TAS2R3 TAS2R5 SSBP1 TAS2R4 RBM5-AS1
LOC100130880 NCLN CREB3L2 DENND11 WEE2-AS1 WEE2 TMEM213 PTN DGKI ATP6V0A4 SVOPL ZBTB7A PIAS4 COMMD6 RBM6 TSPAN33 SMO NFIC LOC407835 STRIP2 INSR MBD3L4 MBD3L2 MBD3L5 MBD3L3
ZNF557 CLEC2L KLRG2 FMC1 HIPK2 CELF5 TRIM24 IFT56 AKR1D1 LOC100129148 LUC7L2 FMC1-LUC7L2 KLF12 NDUFB2-AS1 ADCK2 NDUFB2 DENND2A PIBF1 MRPS33 MKRN1 KDM7A-DT RAB19 SLC37A3 MAP2K2 UBN2
RBM5 CREB3L3 SIRT6 TBXAS1 CEP41 MIR335 MESTIT1 MEST CPA1 SMKR1 CPA2 SSMEM1 CPA5 CPA4 KDM7A PLEKHJ1 SF3A2 MIR1227 AMH MIR4321 PTPRS JSRP1 PEAK3 OAZ1 ZNRF4
SLC38A3 SEMA3F GNAT1 GADD45B LSM7 LMNB2 TIMM13 ANKRD24 KLF14 KLHDC10 TMEM209 TSGA13 COPG2 REEP6 PCSK4 ADAMTSL5 PLK5 DOT1L LINGO3 MBD3 MEX3D EFNA2 C19orf25 APC2 PARP12
FAM174C UPK3BL1 WDR91 CYREN TMEM140 STRA8 POLR2J2 MIR183 MIR96 MIR182 RNA5SP244 NRF1 SPPL2B MUM1 OR7E156P UBE2H UQCR11 EBI3 DAZAP1 GAMT CIRBP-AS1 CIRBP AGBL3 KLF5 TMPRSS9
TMEM178B ZC3HC1 NDUFS7 TINCR GNG7 SAFB2 RPS15 PPP1R3A FLJ40288 BPGM SH2D3A ABHD17A GPR108 TRIP10 SLC35B4 AKR1B1 LRGUK SAFB BTBD2 PLXNA4 TUBB4A TNFSF9

Low copy number (684):
DDX60L, CCZ1B, SNX10, CBX3, HNRNPA2B1, NFE2L3, RPS2P32, MALSU1, GPNMB, LOC100506178, SNORD93, IL6, TOMM7, NUP42, TMEM196, MIR3146, POLR1F, RPL23P8, IGF2BP3, SP4, SP8, GATB, SLC6A10P, LSM6, SNORA9,
SNHG15, PURB, SNORA5B, SNORA5A, MYO1G, SNORA5C, NACAD, RAMP3, MIR148A, FAM221A, CLK2P1, CCDC126, HYCC1, NPVF, CYCS, POU4F2, TRA2A, RNU6-34P, RNU6-33P, MAB21L2, KCNE4, SLC10A7, ERCC6L2, CTSO, RNY5,
SEPTIN7P2, ADCY1, IGFBP1, IGFBP3, C1GALT1, TP53TG1, GRM3, TMEM243, ABCB4, CROT, ABCB1, RUNDC3B, STK31, LINC01446, POM121L12, HPVC1, TNS3, AQP1, VSTM2A, VSTM2A-OT1, CRHR2, GARS1, LOC401320, INMT, MIR550A1,
MIR550B1, GGCT, ZNRF2, DKFZP586I1420, KLHL7-DT, GPR141, MIR1200, EPDR1, SFRP4, STARD3NL, AOAH-IT1, LINC00997, MIR550A2, MIR550B2, ZNRF2P1, RP9, LSM5, NT5C3A, LOC100130673, KBTBD2, FKBP14, MTURN, RP9P, FKBP9, MACC1-AS1,
MACC1, ITGB8, FASTKD4, CCM2, GSDME, PALS2, LOC441204, MIR550A3, FERD3L, TWIST1, LOC401324, OSBPL3, HOXA10, HOXA10-AS, HOXA7, HOXA6, MIR196B, HOXA3, HOXA5, HOXA4, HOXA10-HOXA9, HOXA-AS3, HOXA9, HOXA2, LINC02860,
HOXA1, HOTAIRM1, SKAP2, HERPUD2, TTC29, PRR15, TRIL, PER3P1, RNF216-IT1, ZDHHC4, ZNF853, INTS15, ACTB, FSCN1, FBXL18, MIR589, GRID2IP, FAM220A, KDELR2, RAC1, PMS2CL, ACSL3, ZFHX4, AIMP2, USP42,
PRPS1L1, RNF216, EIF2AK1, COXFA4, MRPL44, SERPINE2, TARP, ELAPOR2, DMTF1, LOC646736, H3P6, RPA3, OCM, EEPD1, INMT-MINDY4, MINDY4, NOD1, ZNRF2P2, DPY19L2P3, NME8, AOAH, MATCAP2, DPY19L1P1, PLEKHA8, WIPF3,
NEUROD6, PMS2, KIAA0087, TMEM106B, NPY, PRMT9, KLHL7, DPY19L1, TBX20, ARL4A, SMARCA5, GUSBP5, NOAZFP, IL15, LOC100506497, PCDH18, WIPI2, RNF216P1, RBAKDN, RBAK, RBAK-RBAKDN, ZNF12, DAGLB, ANLN, SCG2,
MIR5702, WDFY1, AP1S3, TMEM184C, SLC19A3, CCL20, MIR5703, MFF, GRIA4, TM4SF20, ITPRID1, GHRHR, SOSTDC1, ANKMY2, AGR2, AGR3, LINC00616, SLC7A11-AS1, NOCT, MIOS, PPP1R17, DDC-AS1, AVL9, DPY19L2P1, SCRN1,
PRSS48, SNORD73A, GLCCI1, FIGNL1, MIR4799, ELMOD2, UCP1, CLGN, SCIN, JAZF1-AS1, USP38, VWDE, MIR4648, BRAT1, LFNG, HOXA11, HOXA11-AS, HOTTIP, HOXA13, TAX1BP1, EVX1, SETD7, GPR55, LOC151484, SLC29A4,
CAB39, LOC151475, AMZ1, MMAA, C4orf51, GYPA, CYTH3, EDNRA, IRS1, USP34, COL4A3, CUL3, ADCYAP1R1, SLC19A4P, PAPOLB, RADIL, MIR4439, MIR4656, AP5Z1, GYPE, SNORA75, SNORD82, SNORD20, B3GNT7, HHIP-AS1,
HHIP, ABCE1, SLC7A11, CPVL, C2orf72, PSMD1, HTR2B, LINC00471, PDE6D, COPS7B, MIR1471, NPPC, PTMA, TEX44, LINC01095, AHR, RPS3A, SH3D19, SCOC-AS1, SCOC, SPATA3-AS1, SLC16A14, RAPGEF5, CHST12, RAB33B,
TFDP2, MGARP, NDUFC1, SPATA3, TNRC18, BMPER, TTYH3, MEOX2, VWC2, MIR4777, ARMC9, AGFG1, DAW1, NYAP2, NUCLEOLIN, LRRC72, FHIP1A, OTUD4, MMD2, LOC340017, GNA12, TBC1D9, ANAPC10, HIBADH, SEPTIN7,
MIR548T, ITM2C, FOXK1, DDC, FAM124B, RHBDD1, GRIA2, ELFN1, INTS1, TFAMP1, PSMG3-AS1, PSMG3, TMEM184A, MAFK, SPMIP7, MRM2, NUDT1, NEU2, MSL3B, ARL4C, HJURP, SPP2, LOC100286922, ECEL1, ALPP,
FBXO36, SPMIP4, GLRB, SP140, GYPB, SLC22A1, FREM3, UNCX, PHF14, PAPPA, ICA1, SMAD1, PDGFC, SNX13, ZPBP, ETV1, MIR4655, SPHKAP, ELF2, MICALL2, TSPAN13, ALPI, SNX8, TIGD1, CHRNG,
EIF4E2, CHRND, MIR5001, SNORC, SAG, SCARNA5, SCARNA6, UGT1A1, BZW2, NMUR1, ECEL1P2, CRPPA-AS1, SBDS, TMEM248, GTF2IRD1P1, RABGEF1, CSNK1G1, DOCK10, TRIP12, DNAJB3P, JAZF1, ZFAND2A, COL28A1, MIR339, CYP2W1,
C4orf46, ETFDH, PPID, LINC00499, ACKR3, COPS8, ZNF890P, LOC442497, FOXL3-OT1, SP100, IKZF1, DNAH11, MIR3688-1, MIR3688-2, USP40, EFHD1, KCNJ13, GIGYF2, ATG16L1, GBX2, ASB18, IQCE, SP110, FNIP2, TMEM144,
RNF150, GAB1, PDGFA, FLJ44511, COX19, RXFP1, GASK1B, DRC11, COL4A4, STAG3L4, PMS2P4, NAF1, STEAP1B, COBL, DGKD, NINJ2, NGEF, ZNF815P, THAP3, PHF13, FAM20C, DNAJC11, UGT1A8, UGT1A10, UGT1A3,
UGT1A9, UGT1A7, UGT1A6, UGT1A5, UGT1A4, GPR146, PRKAR1B, DNAAF5, ABCB5, PLRG1, FGG, FGA, CARD11, RAPGEF2, LINC01107, HES5, PLCH2, RAB17, PRLH, GRB10, SKI, FAAP20, GET4, TAS1R1, SUN1,
LOC100131257, NPSR1, NPY2R, ADAP1, ASB1, RBM44, TKTL2, TMA16, LRAT, RBM46, SFRP2, RNF175, TLR2, FGB, FLJ43879, ESPNL, PER2, SCLY, LOC151174, LOC643387, HES6, IFT54, INPP5D, CREB5, TTC34,
MMEL1, UMAD1, COL6A3, MAP9, ALPG, DCLK2, ASIC5, GUCY1B1, TDO2, GPER1, ANP32CP, ANXA2P1, MIR4689, EIF3B, PRXL2B, MIR4441, KLHL30, MIR2467, ILKAP, PRSS56, RER1, PEX10, DIS3L2, LOC100129534, MIR4251,
PRDM16-DT, ACTRT2, ARHGAP10, NOL9, PLEKHG5, TNFRSF25, PANK4, HES2, ESPN, MIR4252, TIGD4, HDAC9, MIR551A, MIR4269, RPL22, RNF207, DNER, HES3, GPR153, MIR149, PP14571, RNPEPL1, TWIST2, NPY5R, NPY1R,
MARCHF4, MND1, TRIM2, LOC115110, ZBTB48, TRPM8, LOC150935, MIR4417, TPRG1L, MGC16025, WRAP73, ICMT, NXPH1, CAPN10, LOC200772, MAB21L4, DUSP28, AGXT, SMIM1, GFOD3P, LINC01134, LINC01346, LOC284661, LRRC47, C1orf174,
CRPPA, TNFRSF14, DFFB, UBE2F, KCNAB2, MIR3140, MIR4453HG, MIR4453, EGLN1, KLHL21, MAML3, CHD5, FHDC1, ZNF827, STK25, BOK, NR3C2, RAMP1, GPC1, GPR35, PID1, GK3, MSMO1, MIR578, FAM218A,
CCDC27, DCHS2, MIR4440, PDCD1, RTP5, DGKB, UBE2F-SCLY, APELA, ARHGEF16, TRIM61, MEGF6, PRR21, OR6B2, OR6B3, SEPTIN2, COPS9, NEU4, ATG4B, THAP4, ANO7, HDLBP, ACOT7, KLHL2, MTERF4, TRIM60,
TMEM131L, MORN1, SP140L, NPSR1-AS1, TMEM154, ARFIP1, MIR4786, OTOS, GAL3ST2, SPMIP2, D2HGDH, PPP1R7, HCP5, HCG26, TMEM192, CHN2, MLPH, CEP104, LRRC4C, NDUFA10, GUCY1A1, ING5, DTYMK, AQP12B, AQP12A,
MICA, LRBA, SHISA9, NPHP4, MAD1L1, ANKMY1, FARP2, TLL1, SH3BP4, TP73, PDE1C, FBXW7, CPE, KIF1A, FRMPD4, CBR4, HPF1, THSD7A, ELMO1, LRRFIP1, SH3RF1, PASK, LOC728323, AADAT, WDR7,
CHLSN, SPATA45, OR2T2, HSP90AA6P, HMBOX1, NEK1, LOC100506122, MFAP3L, BBS9

Set: P31FUJ
